hsa-miR-4506
Homo sapiens, Harmonizome dataset TargetScan Predicted Nonconserved microRNA Targets

Link: http://www.targetscan.org/cgi-bin/targetscan/vert_70/targetscan.cgi?mirg=hsa-miR-4506
Set type: microRNA
Association: target gene-microRNA associations predicted using nonconserved miRNA seed sequences
Measurement: association by computational motif search

Genes (290):
RPL23, AIDA, BRCA1, ADRA1D, PIKFYVE, GALNT5, IGSF10, TFDP1, SLC2A9, PRDX1, RCAN2, PTCH1, DPPA2, GNRH1, GPR6, OR12D3, SLC10A1, COX7B, TACC1, FBXW2, CADPS, DYDC2, ZKSCAN7, HEG1, F2RL2,
RPUSD4, SERPINA1, ZNF831, OCA2, JADE1, NOTCH4, DTNA, ZNF548, RIDA, ELK4, LRGUK, TMEM100, LMOD2, CTRL, SDR9C7, PHYKPL, LONRF1, IFT57, GCNT1, GGA2, TMEM165, POC1B-GALNT4, GALNT4, TERF1, KIF20B,
LY9, GCN1, BARX2, ZFP3, CNOT7, SLC4A8, HYPK, UBE2V2, ZNF57, MYORG, FBXO36, UCP3, VXN, UBE2F, ZSCAN29, WDR48, UMODL1, FCHSD2, LPIN1, DHTKD1, SIGLEC14, SH3BGRL3, BTRC, OAS3, FBXO43,
RGR, EPS8L3, KPNA4, CT45A5, SAMD9, CAB39L, KANK4, CLDN22, LRP11, KDM3B, PHF2, PTGES3, IRAK4, DCUN1D4, EPHX3, ASPH, RIMKLA, SPI1, ENTPD3, CYP3A5, ZNF275, FSTL1, OLR1, ZNF680, TXNRD1,
SS18L1, WDR20, NT5C3A, CHRM3, NCAPH2, THAP6, TTC39B, SCN2A, DOP1A, CD274, ARF4, KLHDC10, ASCC1, ZNF234, SPC25, SMAP1, POLR1G, JAZF1, TMOD3, SEPTIN10, UBE2D1, SUPT7L, CAV1, GANC, RP2,
CLEC4D, CHM, KLHL20, CNBP, ZRANB2, MET, ZNF641, FGA, IL2RB, PREPL, G2E3, OR4N4, VWA8, GYG1, ATP6V1G1, LARGE1, SELENOF, COL24A1, RIC1, SERPINA9, SLC5A7, SH3BP5, SHPRH, EPG5, FBN2,
SFRP2, UNC13C, PCDH17, CSRNP2, DCLK3, CCL16, SNAPC3, BUB1B, MCU, CLP1, SLC22A3, ORC5, SIDT1, ZNF519, NMUR2, SNX14, SUOX, SGCB, NYX, SYNJ1, PI4K2A, RALGAPB, TCP11, PRRG4, ARF6,
IDO1, PRKCI, PARVA, OGFOD1, RAG1, NAMPT, AKAP10, NECAB1, RHOXF2B, RHOXF2, DOCK5, TXLNG, LEF1, PCDHB16, TIPARP, GLE1, PMS2, VAX1, DNAJC27, SV2B, S100A3, SKAP2, EFR3B, MPP4, FAM110C,
LANCL2, YEATS4, MGST1, SGO2, PRXL2A, ANLN, TPCN1, PLA1A, RNF7, PERP, YWHAQ, PPA2, ZFP90, PROK2, CLIC4, MAPKAPK2, LSM5, URM1, ISG20L2, TP53INP1, CYP1A2, ZNF764, EPPK1, GATB, TBC1D23,
FKBP14, DOK6, ZNHIT6, SMTNL2, JARID2, TRMT1L, COG5, KLLN, RFC3, SMAD3, ITGA2, GPR158, EIF2A, ZNF37A, FKTN, SH2D4B, DIABLO, LRP1B, PHF8, TFCP2, CFAP70, CHCHD3, TPRG1, ADGRG6, SRP14,
TIMELESS, ANAPC13, RASA1, AP3S2, PRRG1, BEND3, ZNF783, ETS1, TDRD6, WDR26, CAPZA1, FUT4, SOWAHA, HMGCLL1, DQX1, ARPIN-AP3S2, ZNF514, ZNF26, MYO5A, CLDN18, ZNF624, LRRC58, ZNF527, GLRX5, DPF3,
MT1A, SBF1, FGF12, FNDC9, SMIM15, DNM1, YTHDF1, GYPE, ZNF747, STXBP3, GPM6B, PKHD1, FOXR2, COMMD6, LRCH1
